microRNA set: mitochondrial respiratory chain complex IV (GO:0005751)
Species: Rattus norvegicus
Database: miEAA, GO Annotations indirect mature

microRNAs (3):
- rno-miR-101b-3p
- rno-miR-338-3p
- rno-miR-181c-5p
